Set: PMC2869521__F3
Species: Homo sapiens
Database: Harmonizome dataset PFOCR Pathway Figure Associations 2024
Description: Constitutive NFKB pathway activation in multiple myeloma (Pathway Figure Optical Character Recognition, )
Study: PMC2869521
Link: https://pfocr.wikipathways.org/figures/PMC2869521__F3.html
Set type: pathway
Association: protein-pathway associations extracted from figures in published literature
Measurement: association by literature curation

Genes (7):
CD40, CYLD, IK, LTBR, RELB, TRAF2, TRAF3
